Relations of Homo sapiens BEX2 in MSigDB transcription factor motif sets, through Pathway Commons

BEX2 has its expression controlled by FOXJ1; FOXL1; MAFG; MEF2A; MYC; MYOD1; NFE2L2; OR5I1; REPIN1; TAL1; TBP; TCF3.